Gene list: PSMD6
Species: Homo sapiens
Database: Enrichr library BioPlex 2017
Set type: proteins that physically interact with the named protein or belong to its complex
Resource: http://bioplex.hms.harvard.edu/

Genes (16):
- ADRM1 (ADRM1 26S proteasome ubiquitin receptor)
- ATG9A (autophagy related 9A)
- CCDC102B (coiled-coil domain containing 102B)
- CCDC74B (coiled-coil domain containing 74B)
- CCDC92 (coiled-coil domain containing 92)
- DKK1 (dickkopf Wnt signaling pathway inhibitor 1)
- KDELR1 (KDEL endoplasmic reticulum protein retention receptor 1)
- PSMB3 (proteasome 20S subunit beta 3)
- PSMB9 (proteasome 20S subunit beta 9)
- PSMC3 (proteasome 26S subunit, ATPase 3)
- PSMC5 (proteasome 26S subunit, ATPase 5)
- PSMD12 (proteasome 26S subunit, non-ATPase 12)
- PSMD5 (proteasome 26S subunit, non-ATPase 5)
- PSMD7 (proteasome 26S subunit, non-ATPase 7)
- UCHL5 (ubiquitin C-terminal hydrolase L5)
- ZFAND2B (zinc finger AN1-type containing 2B)
